Curated Gene Ontology annotations of one organism
Evidence codes: ISS sequence or structural similarity

cytoplasm (cellular component, GO:0005737)
- rpl15 (Large ribosomal subunit protein eL15): located in, ISS

cytoskeleton (cellular component, GO:0005856)
- Q6DTM0 (Beta-actin): located in, ISS

dense body (cellular component, GO:0097433)
- Q6DTM0: located in, ISS

focal adhesion (cellular component, GO:0005925)
- Q6DTM0: located in, ISS

plasma membrane (cellular component, GO:0005886)
- Q6DTM0: located in, ISS

Organism: Monopterus albus
